# Midbrain raphe nuclei

Organism: Mus musculus (genes given as human orthologs)
Source: Harmonizome dataset Allen Brain Atlas Adult Mouse Brain Tissue Gene Expression Profiles
Set type: tissue
Association: gene-tissue associations by differential expression of gene across tissues
Measurement: gene expression by in situ hybridization

Midline nuclei found in the midbrain, includes the dorsal raphe nucleus and the rostral linear nucleus of raphe. (Uber Anatomy Ontology, UBERON_0007412)

High expression (365):
SPA17 HSPE1 SLC17A8 RTP2 PDE3A LDB2 CHRNA5 COL4A2 KLF11 RGN VAPB ARID1B TACR3 AHCTF1 HTR1A AGMO GCH1 SLC6A4 DPYD USHBP1 CSNK1G3 CHPF2 UGT1A1 CRYBA2 EXOSC10
BTK PKD1L2 EGFR GLS USF2 PATE2 BMX MMP23B CACYBP TPH2 TMEM168 BLOC1S4 SLC25A13 SHCBP1L RAB9A DPH2 BBS4 CNTN1 CD69 EN1 SNAPC1 P2RX2 CSHL1 AP2A1 DLL1
DDC AMIGO3 ZCCHC17 NUDT15 FAM169A TYW5 HMGN1 SERPINA1 VPS18 PAX7 PAH WNT5A SWSAP1 AASDHPPT SNRPD2 SRFBP1 TMEM33 MGAT4C ASCL2 GJD4 PCDHAC1 WWP2 ALDH1A1 SLC15A3 PPP1R3D
CFAP20DC RUSC2 CCT7 CRIP1 STARD10 SNX33 TRAPPC5 TMEM79 DCC FGD5 NSUN3 LRRC43 PAX3 CD70 IL31RA RCAN3 MYL9 RNF152 EPHX3 TMC1 FGF3 SH2D7 NEMP1 UBE2J1 AP3B1
CHRDL1 RIT2 ITPK1 ELAVL3 MEIS3 SLCO3A1 MPPED2 LRP1B CHRNA2 MYOM3 NOTCH4 DNAAF5 ETFB IPO4 LPAR1 ABCC4 GSTO2 PTCHD1 HCAR2 SDC2 NDOR1 IL4R SLC18A2 GMPS ITGB6
SERPINA11 SLC6A3 GPR19 COLGALT1 HSD17B1 FOXA1 TBC1D8B RFX7 ARHGEF6 FAM193A ATG9B MCRIP1 BORCS7 ABAT ACRBP PTGIS TMEM185B USP48 MYD88 PLGRKT C18orf54 SLC22A3 AKR1B1 TFPI PALLD
C2orf80 GPR142 CRISPLD2 DCN SNX6 CASTOR2 FZD2 IRX1 FAM184A CEP85 AMIGO1 BECN1 UBAP2 EEF1A1 CUBN NTRK1 SLC6A1 SERPINB8 STAB1 SLC33A1 CPA5 KIF15 IFIT1 SLC6A12 YARS2
GRIP2 LIPT1 LAX1 WFDC1 LEP PLOD1 NUPR1 GLB1L NATD1 ZG16 TRAP1 CHRM5 CCNH INSL6 FAM8A1 IZUMO1 ZW10 CXCL12 CLCN5 OR52H1 MFAP2 IGFBP3 ANKRD24 FBLIM1 IRX2
ROPN1L ITGAE MAGEE1 SLC2A4 BET1 DNLZ ZFP3 ETFA GIGYF1 NOS3 ESR2 PNPLA2 PRDM9 GRN NINJ2 DNER KRTCAP2 AMPD3 RBSN SLC67A1 FCER2 RTN4IP1 DOHH USE1 BNIP3L
SUSD2 GSC2 ACP7 SMOC1 TMX2 CALR3 MPDU1 NTF3 IER3IP1 ITGAL EDEM1 METTL22 IL1RN HINT2 C11orf86 ITIH5 CACNG4 FIGN XBP1 OR52D1 SPATA7 GPX6 NME5 CHCHD3 PRR5
MACROH2A2 CCL28 HSPA9 NOXA1 CTBP1 PLEKHG4 SLC3A1 PIK3R4 ERH ECH1 POPDC1 GTF3C2 SLC10A4 COLEC12 SLC39A7 NEK5 HDAC6 PCDH11X CCDC32 DPT TMED7 VASH1 CBLN4 ITGB1 CDC6
NAA80 LYZ VWA5B1 GHRHR CFB APOC2 DNM1L FCHSD1 SLC7A6OS LCTL COL11A1 RALA HLA-DQA1 EIF3I PSMG3 HHAT CNN1 MS4A13 ARMC12 SLC22A12 STC1 LRPAP1 NOTO CHDH CMKLR1
SLC22A6 PURG DCSTAMP TWIST2 SLC6A13 ADH5 RIMKLB LAMP3 CDCA7 URM1 HCRTR1 CLCC1 CFAP251 SBK3 VDR SARDH SPOPL BTG4 ASCC1 FGFR4 DRC11 TMLHE DDX18 ZC2HC1C INTS8
GTF3C1 ATM ARHGDIG DNASE1L3 NTSR1 CTSV DAAM2 PPP1R16A SH2D1A CREBZF LZTFL1 C1S PTGER4 GGN PLIN3 PBX3 SPMAP1 PCDHB16 ILF3 TEX11 NTN1 PCDHAC2 MATCAP1 HDAC5 BBX
ZBP1 TIMP1 ELF2 MAPK13 SEC24A PTGR2 SLC25A27 ZNF567 ARRDC3 KEAP1 SPMAP2L ZNF804B IQCJ HAUS6 PPM1A

Low expression (527):
SPATA46, NAT14, MSC, PPDPF, GPR39, RASL11B, OBSCN, CCDC33, FABP1, KCNS2, PCK2, CEP164, PLEKHS1, HNRNPA2B1, C16orf46, KIF9, KLF10, CTRB2, SYNGR4, SUN5, AMBRA1, SCAMP2, GBGT1, LCN8, DCHS1,
ERP27, PEBP4, PPIL4, ATP23, TUT4, VEGFC, TMEM215, HOXC10, MNAT1, HDAC9, CCDC12, PPP1R3G, HHIPL1, ANKRD45, MECOM, LILRB4, HPGDS, MED9, LARP4B, TMEM120A, ARPP19, ZBTB24, PASK, ZNF627, GAPDHS,
GYPC, OAS3, SLC4A11, ITPRID1, RALY, MOCS3, WARS2, IGHMBP2, MRPL53, PTGES3L, GNRH1, CCDC9B, SUGCT, NUDT13, PHRF1, DRC5, SLCO5A1, CA7, ZNF287, SEPHS2, C3orf62, PLPP4, CTSW, LARP7, TWF1,
PGM5, HFE, PUS3, PLA2G4D, NAT10, EXOC3L1, TAF1C, INSM1, TIMM10B, MMP20, C11orf68, SP2, ZNF322, DUSP28, ST3GAL2, C1orf210, DDX46, HEYL, TMEM71, S100A14, IGSF6, CDHR5, WWC2, THAP11, NKAPL,
ACSS1, RFX2, SNIP1, CDC42SE1, TNFAIP8, ZNF580, TNNI2, ARSJ, DCUN1D3, CAV2, GKN1, ACR, DACT2, SPATA19, CWC25, GPR137C, ZC3H18, SLK, MTIF3, YJU2B, QTRT2, ZNF48, PPP1R14B, SPACA4, HYCC1,
WDR19, FCRL1, KIF3B, KCTD15, POR, CTDNEP1, HAT1, ETV1, ZMYND10, STAG3, CEP95, NOL4, GSTK1, WDR76, PLCH2, FBXL9P, CLMB, OR52J3, ING4, TLCD3A, MRPL52, TIPE2, CDC26, GLP2R, KCTD18,
DLC1, B3GNT5, CWC27, PI16, GCM2, OOEP, AP4S1, ANKRD9, ADAMTS17, TREH, MRPL33, S100A5, RASL10A, ARL14EPL, SOST, ALOX12B, ALOX5AP, TMEM267, CTCF, FLVCR1, NQO2, EDA2R, ABTB2, TSGA13, CCDC9,
MLIP, AP1S2, KAT6A, ADAMDEC1, RBP2, PRDM15, MGAT4B, IQCF5, NFXL1, SLC25A16, DNASE2B, ATF7IP2, NRTN, CYP4A22, MAPK14, CPLANE2, NSD1, TEN1, F13B, SKA1, C8A, HELZ, REM2, RAP2B, ROR2,
RAB40B, TBP, RAB5IF, LRRN4, KCND1, SDHAF2, GPR21, LOC102723545, TMCO5A, OR4C45, RASEF, DZIP1L, ZNF319, PXMP2, LOC152586, MED13L, PRXL2C, TERT, DRD3, GIMAP1-GIMAP5, ZNF638, FAM131A, TMEM132D, CERS6, ITPRIPL1,
SLC12A9, TSSK2, NPL, XRN1, CIPC, CDC40, USP13, TBX4, METTL24, IL40, CCL20, GALK2, ZNF507, SERTAD1, SHLD2, CCDC17, MAD2L2, MDGA2, BCL7A, RAB8B, PLEKHA8, MTERF1, FBXL20, NAALADL1, NRN1L,
NELL1, ZKSCAN1, COX18, HEBP1, ATL2, ZNF787, HPS6, DELE1, JPH1, SF3B3, TNFRSF13B, PABIR1, GTSF1, SMYD5, CHRND, CENPC, MTA2, MCL1, ZCCHC3, DIPK1B, ALG8, FAM124A, GULP1, TNMD, DNAI1,
RBM20, GFY, FYB2, KCNG1, FKBP8, CFAP52, KLK8, CIMAP2, UBE2R2, KIF16B, ACE2, PLA2G5, THAP12, MPL, MRGPRX3, PNCK, GPR12, GBP3, DBX2, SPZ1, PXK, LPCAT2, SMARCE1, ZBED3, TNFAIP3,
FBXL14, LYSMD1, ZPLD1, HEATR3, LLPH, CRB2, BHLHA9, MLEC, TMEM131, STPG3, AQP11, SRL, CIMIP2B, SARM1, GATB, TEAD4, ASGR2, DDX21, B9D1, BORCS8, HSPB2, SOX30, PRSS36, TOMM40, MZT1,
XPO5, TADA1, ARF4, HOXD3, BRIX1, MSH4, TMEM102, NQO1, RNF24, LCN12, STYK1, MALT1, ZNF775, UBE4B, PTGFR, ENAM, ABHD16B, CDK6, SMAD4, PRP4K, GFER, RAD54L2, IL12RB1, MYH3, CARF,
NFKBIZ, PDZD8, LIMD2, LRCH4, ATP4B, EID2, LRFN4, HNRNPM, RWDD3, FOXR2, SATB2, EIF5B, CDC42SE2, CSE1L, DUOX1, MAK16, UCK2, TATDN1, PCDHGC5, ABO, WNK4, WDR91, GMEB2, POLR3D, RUNX1T1,
HK2, AMBP, DPP7, PKIB, TEPSIN, CIB4, ERI2, CDKL3, GBA2, CTRC, HMGXB3, NUDT17, NOC4L, IDO2, TENT5D, MTMR12, ANAPC11, TNFRSF25, CRTC1, IQCC, SGO1, PGR, HIRA, KLHL28, STOX1,
DSCC1, CLIP1, SOWAHA, ZNF646, SNX18, CFAP96, PBX1, EBNA1BP2, TMEM86A, PSPN, SLC15A5, CCDC14, ABCE1, FBXW9, RBBP4, NCK1, ING2, CHST15, KCTD2, CXCR6, TP73, EIF2A, ZNF583, CENPH, TRIM71,
RAB5B, ADAMTS14, ZWILCH, CASS4, NEK3, NOL8, MFSD8, NCKAP1L, HLA-A, ANKRD26, INF2, ZBTB12, TAF4, R3HDML, GCM1, MARK3, FGD1, DDX20, DGKI, FAM228B, PTPRR, MEN1, MBOAT2, CCDC148, UBE2B,
KLF9, SLC29A2, EIF1AD, GUCA2A, ZFP92, EVC2, SPN, RCCD1, CACNB4, CRLS1, RABGEF1, SLC30A2, TAS2R39, NEUROD2, MTDH, NPM2, GOLGA2, CLMP, MORC1, ZFP28, WDR62, RIPK1, GIT1, RAI2, WDR45B,
SLC26A9, CNOT11, ASPRV1, MGAT4A, LCMT2, THEM5, UNC13D, MOS, LRRC2, KCNK5, SERTAD3, SMCR8, ZNF235, MTMR2, VNN1, SLC35G6, CPN2, TSC2, NT5C, PRRG2, ATXN3, CCDC122, ACOX2, NPR3, CAMKMT,
CFAP184, RAB23, MYOF, SDR9C7, TXLNB, MMD, SUGP2, GJA3, DCP2, CSAD, DDX54, BATF2, VAC14, FADD, PIGQ, FZD1, XPOT, ITPA, IFI44L, PRADC1, GDPD1, CRLF1, PARP2, PHOSPHO1, GABRA5,
TRPV6, MMP10
